Organism: Mus musculus
Source: miEAA, miRBase Seed family mature

microRNAs (1):
mmu-miR-1843a-5p

microRNA set: AUGGAGG
